Organism: Homo sapiens
Source: MSigDB 2026.2.Hs, Human Phenotype Ontology

Members (8):
FCGR3A, FLT3LG, ICOSLG, MAN2B2, NFKB2, POLD1, REL, TPP2

Gene list: HP_RECURRENT_ORAL_HERPES
Recurrent oral herpes. Recurrent episodes of oral herpes, typically characterized by blisters or ulcers on the gums, lips and/or tongue caused by herpes virus. []
Exact source: HP:0410028
